Compounds and their targets, Probes & Drugs
Organism: Homo sapiens

PD195485: IDUA (inhibitor; covalent)
IFN alpha-IFNAR-IN-1: IFNAR1 (biochemical pActivity 5.4)
TAK-603: IFNG (modulator)
WAY-270250: IGF1R (biochemical pActivity 4.2)
PD136792: IGF1R (biochemical pActivity 4.4); KCNH2 (biochemical pActivity 5.13); EGFR (covalent; biochemical pActivity 4.97; cellular pActivity 4.97)
NSC 31150: IGF1R (biochemical pActivity 4.82); DYRK1A (biochemical pActivity 5.16)
ERK inhibitor II, negative control: IGF1R (biochemical pActivity 4.99)
PD155961: IGF1R (biochemical pActivity 5.1); CDK2 (cellular pActivity 6.5); DYRK1B (biochemical pActivity 8.52; cellular pActivity 6.42)
PD181535: IGF1R (biochemical pActivity 5.82); INSR (biochemical pActivity 5.65)
CAY10505: IGF1R (biochemical pActivity 6.4)
PD226355: IGF1R (biochemical pActivity 6.55)
NVP-ADW742: IGF1R (biochemical pActivity 6.92; cellular pActivity 5.5)
GSK1751853A: IGF1R (biochemical pActivity 6.96); MAPK8 (biochemical pActivity 5.8); PTK2 (inhibitor; biochemical pActivity 5.92)
PD081297: IGF1R (biochemical pActivity 7.06); MAP2K1 (biochemical pActivity 8.4)
PD229005: IGF1R (biochemical pActivity 7.21); INSR (biochemical pActivity 4.71)
ALK-IN-28: IGF1R (biochemical pActivity 7.55); INSR (biochemical pActivity 7.39); ALK (biochemical pActivity 8.52)
PD085407: IGF1R (biochemical pActivity 8.4); KCNH2 (biochemical pActivity 5.38); EGFR (covalent; biochemical pActivity 6.71; cellular pActivity 6.41)
BMS-754807: IGF1R (biochemical pActivity 8.7)
AG1024: IGF1R (inhibitor; biochemical pActivity 4.74); CISD1 (biochemical pActivity 6.43)
PQ401: IGF1R (inhibitor; biochemical pActivity 6.0; cellular pActivity 4.92)
GSK1511931A: IGF1R (inhibitor; biochemical pActivity 6.6); TTK (inhibitor; biochemical pActivity 5.97); GAK (inhibitor; biochemical pActivity 7.08)
BMS-536924: IGF1R (inhibitor; biochemical pActivity 7.0); CYP3A4 (inhibitor; biochemical pActivity 6.3); INSR (inhibitor; biochemical pActivity 7.14)
IGF2BP1-IN-1: IGF2BP1 (biochemical pActivity 8.25)
IMP2-IN-1: IGF2BP2 (biochemical pActivity 4.09)
Mannose 6-phosphate: IGF2R (modulator)
PD086267: IGFBP3 (biochemical pActivity 8.12); IGFBP5 (biochemical pActivity 8.14)
PD086269: IGFBP5 (biochemical pActivity 7.89); IGFBP3 (biochemical pActivity 8.1)
PD241804: IKBKB (biochemical pActivity 4.52)
PD182051: IKBKB (biochemical pActivity 4.8)
PD182478: IKBKB (biochemical pActivity 4.9)
PD181251: IKBKB (biochemical pActivity 4.9); LIMK1 (biochemical pActivity 4.48)
MX 781: IKBKB (biochemical pActivity 4.93; cellular pActivity 5.16); RARA (cellular pActivity 5.35)
PD182477: IKBKB (biochemical pActivity 4.96)
PD180351: IKBKB (biochemical pActivity 5.02)
GSK980961A: IKBKB (biochemical pActivity 5.1); SIK2 (inhibitor; biochemical pActivity 5.8)
PD181243: IKBKB (biochemical pActivity 5.18)
PD217524: IKBKB (biochemical pActivity 5.2)
GSK953913A: IKBKB (biochemical pActivity 5.5)
AA43279: IKBKB (biochemical pActivity 5.54)
IKKβ-IN-4: IKBKB (biochemical pActivity 5.72)
